microRNA set: Kdm2a
Species: Mus musculus
Database: miEAA, miRTarBase mature

microRNAs (16):
mmu-miR-721, mmu-miR-19a-3p, mmu-miR-106b-5p, mmu-miR-130b-3p, mmu-miR-106a-5p, mmu-miR-291b-3p, mmu-miR-301b-3p, mmu-miR-17-5p, mmu-miR-130a-3p, mmu-miR-93-5p, mmu-miR-425-5p, mmu-miR-20b-5p, mmu-miR-7b-5p, mmu-miR-19b-3p, mmu-miR-20a-5p, mmu-miR-301a-3p
